Organism: Gallus gallus
Source: Gene Ontology annotations
Aspect: cellular component
Evidence codes: IEA electronic annotation; ISS sequence or structural similarity

Genes annotated directly (2):
- INHBA: part of, IEA; ISS
- INHA: part of, IEA

GO term: inhibin A complex
Heterodimeric hormone composed of an inhibin alpha subunit complexed with an inhibin beta-A subunit.
Identifier: GO:0043512
Parent terms: is a inhibin complex
